# Arteriovenous fistula

Organism: Homo sapiens
Source: DisGeNET, all sources
Class: Anatomical Abnormality

Score 0.1 to 0.3 (13):
ACE NOS3 VEGFA MMP2 MMP9 ANGPT2 ARRB1 ARRB2 COL1A1 DES ACKR1 TIMP4 RASA1

Score below 0.1, mostly text-mined (80):
ALB EFNB2 HMOX1 PTH AGT AGTR1 IL6 PTEN CCL2 TGFB1 AHSG AKT1 ATM BAX BCL2 BMP7 CAV1 CD38 CD44 CREM CRP CS ELN EPO ESR1
F2 F2R F5 F11 GLP1R GSTA4 ID2 IGF1 IGF1R RBPJ IL6ST ITGA2B LGALS3 LIMS1 LMO7 LRP1 CD180 MMP1 MMP3 MNT MTHFR NDUFS4 NF1 GNE NOTCH4
SERPINE1 PROC PTX3 REN S100A4 SPP1 STAT3 TGFBR1 TIMP2 TNF TP53 VDR WNT1 FGF23 IER3 SLC33A1 LRPPRC PROCR WDHD1 ATP6V0A2 ERAL1 NAAA RXFP1 RIOX1 RIOX2
PTCRA MIR155 MIR21 TEX46 PGR-AS1

UMLS: C0003855
